DDX1 (Homo sapiens): relations recorded in MSigDB transcription factor motif sets

DDX1 has its expression controlled by ELK1; GABPA; GABPB2; ZBTB14.